# R2stR

Organism: Caenorhabditis elegans
Source: Alliance of Genome Resources curated wild-type expression

Post-embryonic cell of pedigree V6R.papapapp, male sensory rays, structural cell.

Genes expressed here (4):
- mab-7 (Protein male abnormal 7): (Nematoda Life Stage, in situ reporter) PMID:17959165
- ram-5 (ZP domain-containing protein): (Nematoda Life Stage, in situ reporter) PMID:10899109
- sin-3 (Paired amphipathic helix protein sin-3): (Nematoda Life Stage, in situ reporter) PMID:17506990
- unc-130 (Forkhead box protein unc-130): (Nematoda Life Stage, in situ reporter) PMID:11018016

Identifier: WBbt:0004037
Synonyms: V6R.papapapp
Parent terms: is a post-embryonic cell; is a ray structural cell; part of ray 2 right
